# second-messenger-mediated signaling (GO:0019932)

Organism: Drosophila melanogaster
Source: FlyEnrichr library GO Biological Process 2018
Set type: genes annotated to a Gene Ontology biological process

Genes (38):
5PtaseI, Acam, azot, Ca-alpha1D, Ca-beta, cac, Cad99C, Cam, CG11638, CG13526, CG13898, CG17272, CG17493, CG17770, CG30378, CG31802, CG31960, CG42260, CG5024, CG9406, CngB, Cngl, Eip63F-1, Galphai, Galphao,
inaC, norpA, Nos, rdgC, Spn, SPoCk, TpnC25D, TpnC4, TpnC41C, TpnC47D, TpnC73F, trpl, zyd
